Cell type: Angiogenic cell, Spleen, Type-2 diabetes
Species: Mus musculus
Database: CellMarker 2.0
Cell Ontology: CL:0009088
Papers: CD8 + T-cell plasticity regulates vascular regeneration in type-2 diabetes. Theranostics 2020 (PMID 32226549)
Tissue: Spleen
Condition: Type-2 diabetes

Marker genes (1):
- Loxl2 (lysyl oxidase-like 2): experiment (PMID 32226549)
